# Ncoa1 (nuclear receptor coactivator 1)

Organism: Mus musculus
Source: ChIP-Atlas target genes
Method: ChIP-seq peaks within 1 kb of the transcription start site, averaged over public experiments; at most 1,000 genes are listed

Genes ranked by mean peak score (295):
Pfdn4, Cyp24a1, Pck1, Nfkbia, Errfi1, Rcan1, Pim3, Snx29, Klf10, Adh6b, Nr4a1, Bkgd, Klf15, Slc35a4, Apbb3, G6pc1, Atp6v0a4, Rbks, Babam2, Dusp1, Tpt1, Mt1, Ten1, Acox1, Pdk4,
Adgrg1, Slc4a4, Coq10b, Acy3, Slc6a19, Ciart, Rpl3l, Cobll1, Jade1, Acnat2, H1f7, Trak1, Gpcpd1, Tbcel, Bhlhe40, Ndrg1, Pnrc1, Ptpa, Crat, Cdc37l1, Cdkn1a, Pdxk, Map3k6, Mapk14, Pkdrej,
Ell2, E030018B13Rik, Pdlim2, Upp2, Prob1, Slc25a4, Gsta1, Inmt, Slc25a25, Ankrd65, Cox20, Gpt, U2surp, Sik1, Ech1, Camk2n1, Msi2, Nabp1, Gsta13, Proc, Arap1, Nt5c2, Hnrnpf, Cltc, Stat3,
Ilf3, Pdhb, Tchhl1, Dusp3, Tspan4, Sh3tc1, Per3, Slc26a8, Atp5f1d, Erich4, Txnip, Gabarapl1, AW549877, Slc34a1, Mapk6, Slc5a12, Scnn1a, Eef2, Ilrun, Cd63, Hgd, Lclat1, Acaa2, Rab11fip3, Nr1d2,
Cep43, Vdac1, Acadm, Tef, Brwd1, Zcwpw1, Nfe2l2, Mepce, Kctd15, Sik3, Pafah1b2, Oplah, Cfap65, Susd2, Kcnj16, Epb41, Crem, Idh1, Eci2, Them7, Mbd1, Btg2, Ywhaz, Wdfy2, Cdkl1,
Abcd3, Cdh16, Rpia, Nampt, Ttc7b, Sntb2, Tmem37, Hbegf, 4833439L19Rik, Hes1, Rhbdf1, 2610528J11Rik, Glyat, Rilp, Smad3, Glyctk, Snx8, Prdm5, Nudt19, Inppl1, Treh, Gm5165, Traf3ip2, Tagap1, Bod1,
Zfp36l1, Frg2f1, Foxj3, Tkt, Sat1, Pear1, Rora, Chdh, Slc6a13, Foxj1, Atp2b1, Ttc36, Rbm47, Gm10509, Etnk1, Bsdc1, Hpdl, Crocc, Galnt11, Malt1, 5031439G07Rik, Synpo2l, Il15, Rapgef3, Gclm,
Erf, Chrdl2, Slc3a2, Pcyt2, Haao, Slc25a45, Folh1, Slc23a1, Atg10, Cox5a, Rbm25, Mpc1, Top1, Mmut, Cenpq, Xpnpep1, Ces1d, Fbp1, Ccser2, Rmnd1, Kmt2a, Hpd, Fam169b, Dcph1, Foxk2,
Mov10, Mesd, Acot2, Got1, Pde8a, Mansc4, Htra1, Gde1, Ddit4, Cxcl1, Spink1, Gpbar1, Dot1l, Isy1, Uspl1, Amotl2, Stam, Rnf5, Ptp4a2, Osbpl6, Eprs1, Trib2, Syt12, Elf3, Cideb,
Tor1aip2, Tor1aip1, Hes6, Plekhg3, Gcnt2, Actr3, Uap1, Slc51a, Zfp740, Dnaja1, Dazap2, Scaf11, Cables2, Entpd8, Ski, Hpn, Palm, Hspe1, Hspd1, Cipc, Nyap1, Tmbim6, Inpp5a, Faah, Nr1d1,
Gchfr, Phyhd1, Mcur1, Avpi1, Fabp3, Cdkn2aip, Rhoq, Spsb3, Nubp2, Ldlrad3, Hagh, Fahd1, Pdha1, Ifrd1, Tbc1d13, Prkag2, Hivep1, Tfrc, Pim1, Atp1b1, Ap3m1, Adk, Klf3, Amt, Abtb1,
Hspa8, Cdk13, Samd1, Narf, Gnpnat1, Adnp, Snx17, Pipox, Eif2b4, Cnnm2, Zfp219, Pdk2, Dux, Sertad2, Ddo, Por, Oxgr1, Csf1, Cdh1, Twist1
